Organism: Homo sapiens
Source: Enrichr library BioPlex 2017
Set type: proteins that physically interact with the named protein or belong to its complex
Resource: http://bioplex.hms.harvard.edu/

Genes (20):
- RPL15 (ribosomal protein L15)
- RPL6 (ribosomal protein L6)
- WDR46 (WD repeat domain 46)
- TCEANC2 (transcription elongation factor A N-terminal and central domain containing 2)
- RPL14 (ribosomal protein L14)
- COPS8 (COP9 signalosome subunit 8)
- LLGL2 (LLGL scribble cell polarity complex component 2)
- XAGE1A (X antigen family member 1A)
- ZFC3H1 (zinc finger C3H1-type containing)
- VTN (vitronectin)
- PYHIN1 (pyrin and HIN domain family member 1)
- RPL7 (ribosomal protein L7)
- MRPL35 (mitochondrial ribosomal protein L35)
- NOL9 (nucleolar protein 9)
- ZNF263 (zinc finger protein 263)
- FGFRL1 (fibroblast growth factor receptor like 1)
- ZNF816 (zinc finger protein 816)
- TP53TG5 (TP53 target 5)
- AURKAIP1 (aurora kinase A interacting protein 1)
- RPL18 (ribosomal protein L18)

Gene set: VPRBP
